Organism: Homo sapiens
Source: miEAA, miRTarBase mature

microRNAs (41):
- hsa-miR-1252-3p
- hsa-miR-1270
- hsa-miR-139-3p
- hsa-miR-143-3p
- hsa-miR-15a-5p
- hsa-miR-15b-5p
- hsa-miR-16-5p
- hsa-miR-18a-5p
- hsa-miR-195-5p
- hsa-miR-2054
- hsa-miR-2115-5p
- hsa-miR-30a-5p
- hsa-miR-3121-3p
- hsa-miR-3190-5p
- hsa-miR-339-5p
- hsa-miR-3646
- hsa-miR-370-5p
- hsa-miR-376a-5p
- hsa-miR-382-5p
- hsa-miR-3926
- hsa-miR-421
- hsa-miR-4424
- hsa-miR-4433a-3p
- hsa-miR-4531
- hsa-miR-4708-5p
- hsa-miR-4709-5p
- hsa-miR-4768-3p
- hsa-miR-4770
- hsa-miR-4786-5p
- hsa-miR-4800-3p
- hsa-miR-495-5p
- hsa-miR-516a-3p
- hsa-miR-516b-3p
- hsa-miR-548s
- hsa-miR-571
- hsa-miR-6088
- hsa-miR-620
- hsa-miR-6509-5p
- hsa-miR-670-5p
- hsa-miR-6849-3p
- hsa-miR-7162-5p

microRNA set: PNPO
